# regulation of cellular response to hypoxia

Organism: Homo sapiens
Source: Harmonizome dataset GO Biological Process Annotations 2025
Set type: biological process
Association: gene-biological process associations from curated gene annotations
Measurement: association by literature curation

Any process that modulates the frequency, rate or extent of cellular response to hypoxia. (Gene Ontology, GO_1900037)

Genes (7):
- AJUBA (ajuba LIM protein)
- CHCHD2 (coiled-coil-helix-coiled-coil-helix domain containing 2)
- DDAH1 (dimethylarginine dimethylaminohydrolase 1)
- EPHA4 (EPH receptor A4)
- ROCK2 (Rho associated coiled-coil containing protein kinase 2)
- USP19 (ubiquitin specific peptidase 19)
- VHL (von Hippel-Lindau tumor suppressor)

Link: http://amigo.geneontology.org/amigo/term/GO:1900037
